1-day post-L4 adult hermaphrodite Ce
Caenorhabditis elegans, WormBase development annotations

At 20 Centigrade: 24-48 hours after L4-adult molt. 4-5 days after first cleavage.

Identifier: WBls:0000064
Parent terms: is a occurrent; is a C. elegans life stage occurring during adulthood; part of adult hermaphrodite Ce

Genes expressed at this stage (5):
- nhr-49 (NR LBD domain-containing protein;Nuclear hormone receptor family member nhr-49): WBPaper00068304
- Y56A3A.16 (Rubicon Homology domain-containing protein): WBPaper00059161
- sod-3 (Superoxide dismutase): WBPaper00049424
- mir-228 (ncRNA): WBPaper00045768
- mir-83 (ncRNA): WBPaper00055950
